Organism: Drosophila melanogaster
Source: Alliance of Genome Resources disease annotations
Evidence codes: IEA electronic annotation

Associated genes (1):
- Kank (kank): implicated via orthology, IEA based on KANK2 (Hsa)

Disease: nephrotic syndrome type 16
A familial nephrotic syndrome that has material basis in homozygous or compound heterozygous mutation in the KANK2 gene on chromosome 19p13.
Identifier: DOID:0080272
Synonyms: nephrotic syndrome 16; NPHS16
Parent terms: is a autosomal recessive disease; is a familial nephrotic syndrome
